Organism: Drosophila melanogaster
Source: FlyEnrichr library GO Biological Process GeneRIF
Set type: genes linked to the term through PubMed papers that mention both

Genes (10):
Arl1, betaTub56D, boca, ea, Ero1L, loj, N, S1P, spz, unc-45

Set: protein maturation by protein folding (GO:0022417)
